microRNA set: AGUCACU
Species: Gallus gallus
Database: miEAA, miRBase Seed family mature

microRNAs (1):
gga-miR-449b-3p
